Organism: Mus musculus
Source: Mouse Genome Informatics, Mammalian Phenotype annotations of single-gene genotypes

Genes whose perturbation gives this phenotype (1):
- Kif3b (kinesin family member 3B): Kif3b<tm1Noh>/Kif3b<+> PMID:31746486

Phenotype: thin hippocampus stratum radiatum
decrease in the width of the layer located immediately above the pyramidal cell layer in CA2 and CA1 and superficial to the stratum lucidum in CA3
Identifier: MP:0012445
Parent terms: is a abnormal hippocampus stratum radiatum morphology
